Organism: Homo sapiens
Source: Harmonizome dataset GAD Gene-Disease Associations
Set type: disease
Association: gene-disease associations curated from genetic association studies
Measurement: genetic association by data aggregation from genome-wide association and other genetic association studies

Genes (7):
MTHFR, MTR, MTRR, XRCC3, ATM, XRCC1, TP53

Set: brain neoplasms; glioma; meningeal neoplasms; meningioma
disease cluster belonging to disease group cancer (Genetic Association Database)
